# SW48

Organism: Homo sapiens
Source: Harmonizome dataset CCLE Cell Line Gene Expression Profiles
Set type: cell line
Association: gene-cell line associations by differential expression of gene across cell lines
Measurement: gene expression by microarray

High expression (420):
CD36, BTC, MIR31HG, IFNA1, GNAT3, SNHG12, ZNF37BP, CPOX, ZRANB3, CHAC1, ZC3H8, LYRM1, RBAK, FBXL4, IFNA21, TDO2, DMGDH, MIB2, KLK7, IFNE, RRN3, SDAD1, LRP8, CAMTA2, GALNT8,
RPL32P3, NEMF, COG5, SUPV3L1, CYP4A11, CEP170B, IER3, LSM11, S100A5, ZNF770, TMIE, KLHDC1, LOC100505635, BEND3, RFNG, LOC143188, CSKMT, PDE4B, LOC100131691, TAF1D, TUBE1, SYTL1, WRN, ALKBH2, ABCF2,
GORAB, DNAJA3, MTPAP, BAMBI, LCN12, CCDC85C, EPB41L4A-AS1, PRELID3A, FAM241B, ANTKMT, BRF1, NFXL1, ABTB1, GRPEL2, ASNS, KLHL17, ZC3H14, TRMT5, GPR15, BMP4, TANC1, GDPD1, CPSF2, ULBP3, AKAP3,
NEAT1, HLCS, TIMM9, ZNF263, OXR1, ZNF485, C15orf62, TRAP1, SLC2A1, LIAS, ADCY3, TYSND1, KCTD15, ZFP2, ZNF37A, MARK3, CEBPG, SEMA3G, ZNRF3, REXO4, AGAP11, BLTP3A, SNHG8, TRMT44, NTSR1,
PSAT1, DHRS4-AS1, ENTPD2, KCNB2, RDH13, ZNF460, GLS2, SNHG1, AXIN1, CCNO, HAGHL, CNIH1, ZIC5, PABPC1L, CLPX, DDX21, MLST8, C4orf36, DDIT3, UNC5B, MBLAC2, SLC1A5, CFAP92, NPM3, EDAR,
TNFRSF10B, CSNK2A2, IGSF9B, EXD2, ZFYVE9, KLK10, IRS1, ALOXE3, RAP1GAP2, SEMA3B, LANCL1, ZBED3, LOC100287576, DHDH, LRRC73, ETV7, NBR2, DGCR5, OTUD4, PTCD2, DTWD1, TSPEAR, GOT1, MOSPD1, TIMM44,
ZBTB11, SLC35E4, LOC100506974, CEP83, DDIT4, ZNF777, EGR3, USO1, ZNF596, TMEM52, GNPNAT1, SLIT1, XYLB, CLCF1, IFNA2, KLF11, NTN5, KLF5, AIFM2, ZNF16, RAB6A, LGALS8, RPF2, ACTR3B, MTHFD1L,
IBA57, ALDH1L1, ZNF511, SERTAD2, LEMD1, C19orf48P, SFR1, CCDC59, KLF15, NOC3L, GTF2H4, ZFAS1, HEXIM2, SLC3A2, RBM28, SOCS7, QNG1, SCFD1, RBM25, NOB1, UTP15, RP9, SPRYD3, RTN4R, GATC,
BMS1, ALOX12B, ITPK1, EPRS1, PSPH, GCC1, PKD1, GPR50, NSRP1, ANKMY1, ZFAND1, SNW1, CLUH, MACROD1, ORC5, CCDC112, GPHN, HSD17B1, PAQR5, TRMT1, RCOR1, SERPINB1, ITPKA, NOS3, CCDC66,
ZNF556, PLEKHG4, GTPBP10, KSR2, DUS4L, CCDC110, KCNRG, DIMT1, KDELR3, NAPG, PTPRO, FRAS1, CIRBP, ZCCHC8, ZNF473, QTRT1, SLC7A6OS, GFPT1, HSPA9, CCNB1IP1, LOC100507642, SLC7A5, CMSS1, LOC100505912, ODR4,
CIMIP2B, EPHA10, PRDM16, DYRK4, CYP2E1, CATSPER3, MTNR1A, CTDSPL, RHBDD1, TSEN2, PPID, MPP7, SOCS4, AXIN2, LENG9, MPP3, ANKRD11, LURAP1L, RAD51B, TOM1L1, LOC284023, SMAD7, AMMECR1L, CRIPAK, ANKRD31,
ZBTB8A, CST11, POLR1B, DPH5, ZFR, MINAR1, TNPO1, RPUSD1, NOP58, RETSAT, SHF, SOCS6, NOM1, FBXO31, L2HGDH, GPT2, RWDD2B, ZNF430, EGR1, LOC100130502, NELFA, GJB3, DGKQ, PLD6, SGPL1,
SNHG15, PPFIBP1, CBX4, MOCOS, JDP2, PRDM4, SOX8, ADO, NOLC1, RUFY2, KLHDC8A, MTUS1, ZNF783, HPGD, NAA30, THG1L, STOX1, ZNF473CR, BEGAIN, TMEM129, ZBTB7C, SART3, THAP5, COX8C, TIMM22,
ESRP1, CBLL1, ZNF277, CES3, GLOD4, ZNF839, LSMEM2, IFT38, TRIM25, RCHY1, EIF3J, MYL5, PELP1, F12, TRIP6, DPM2, SNX31, DOCK5, ADAT2, GHITM, SAPCD2, PRR5, IL26, KLF10, VEGFA,
ULBP1, CPNE7, SRXN1, RIOK1, CORIN, WDR12, COX19, CEACAM8, FRMD8, CPSF4, ZNF800, QTRT2, VWA8, SLC43A1, SLC67A2, PET117, TRNT1, SOX30, ABO, ZNF165, GUF1, CCSER1, NOTUM, DPF2, ZNF768,
ABITRAM, WARS1, PPIL4, EZR, MYBBP1A, MMP11, TASOR2, FAM169A, NGEF, UTP14A, LINC02693, TADA2B, DNAJC2, NAB2, TXLNG, RSPH14, GCHFR, ANKS6, TRAF3, APPL1, DFFB, CCNT1, LOC389906, RPL4, RPS19,
FAM149A, RPL22L1, CCDC93, ARRDC4, MTAP, FAM135A, RAD9B, RNF43, MST1, FOXK1, COASY, ABCA11P, NOPCHAP1, GTPBP3, CAPN15, FBXO22, ISCU, VSNL1, XPOT, SLC45A1

Low expression (210):
TYW2, ARAF, TTC14, AGPAT1, ITIH6, ATRN, SORCS3, GABRA2, EID1, AGK, FAM24B, TXNDC9, ROMO1, EMC3, TAF9B, KRABD4, EMC4, SLX4, MINDY1, PRKACA, PCYT1B, UGP2, APAF1, DCAF6, CLCN1,
ZNF551, STOML1, LCMT2, MGC34800, ZNF225, MYL6, LAMTOR1, TNFRSF10C, ZNF527, NDUFB3, ZNF383, PUDP, LOC643923, CPB2, C18orf54, AAMDC, IDH3G, MED16, CORO6, ZNF585A, NUDT1, CEP41, YIPF1, MTCL2, SERINC3,
PC, COMMD9, ZNF264, LINC00445, ZNF480, LHCGR, ZNF573, STAT3, MCRS1, KRABD3, ZNF14, TRIM68, IGLV3-10, HLTF, ZNF10, WBP2, ZNF891, PRADC1, ADAM10, MTERF1, ZNF875, TMEM50B, ZNF304, COG4, GPR143,
SPIRE1, STS, GPR21, ZNF268, MLH1, SEC63, EXO5, VAMP7, CHD3, DCTN3, PTOV1, ZNF45, SDF2, ZNF611, NME4, BLOC1S1, ZNF260, KRTAP1-3, ARV1, ASB8, RAB5B, MAJIN, GPR162, HEATR4, TMEM230,
ANKRD13A, PRKACB, COP1, TMCO1, IFT25, PTPN1, PRKACG, CD2, LOC100289230, WDR35, B9D2, POLR2K, OGFRL1, OST4, ADAMTS9-AS2, ACADM, NXT2, FADS1, LOC151760, ADRB3, ZNF600, CHMP4B, ACOT8, CC2D1B, RTL8A,
ZNF675, EPM2AIP1, MB21D2, BST1, TREML3P, USP35, CTNNBL1, NEDD8, SEMA6D, UROD, ZNF566, CNGB1, TGOLN2, SHISA7, CNPY4, ZNF567, RTL8C, ZNF420, PDCL, ELOVL5, MBL1P, TAOK2, PKIG, SEC14L1, ZNF605,
PPFIA2, SPIN3, ZNF235, IFNA16, PCDHB4, SMAP1, PHF20L1, USP51, ZNF512B, NDUFB6, CAPN8, SNF8, JMJD6, COL8A2, KIAA1755, IRAG2, HTR5A, NDUFA2, SKA2, MFSD1, NPTX1, SCN3B, HRCT1, ZNF677, ATCAY,
MRPL53, TMC2, MYBL2, KLK13, MAPDA, UBE2E2, ZNF816, PLIN3, LOC100506082, HMGCLL1, CFAP95, ZNF281, GLYATL1, SLFNL1, DAZAP2, FLT3LG, KCNK12, DBI, ARHGEF25, ZNF850, IGSF6, FEZ1, MYH4, SORCS1, EIF2B1,
TTC7B, PHACTR1, ZNF571, ZNF331, YPEL4, DAD1, PLEKHG2, VCP, LEPROT, RORB
